# RAD21 H1-hESC hg19

Organism: Homo sapiens
Source: Enrichr library ENCODE TF ChIP-seq 2015
Set type: target genes near binding peaks of a transcription factor in ChIP experiments
Resource: http://genome.ucsc.edu/ENCODE/downloads.html

Genes (2750):
AAAS AADAT AAR2 AASDH ABCA15P ABCA17P ABCA2 ABCA3 ABCB7 ABCC10 ABCD4 ABHD13 ABHD3 ABHD8 ABI1 ABLIM3 ABO ABR ABRACL ACAD10 ACADS ACBD5 ACBD7 ACCS ACKR3
ACO1 ACOT13 ACOXL ACP2 ACSL1 ACTA1 ACTL6B ACTL8 ACTR2 ACVR2A ADAM17 ADAM19 ADAM22 ADAM30 ADAM9 ADAMTS1 ADAMTS14 ADAMTS9 ADAMTSL3 ADAMTSL5 ADAP1 ADARB2 ADAT2 ADCK5 ADCYAP1
ADD2 ADD3 ADGRG3 ADGRG6 ADGRV1 ADHFE1 ADORA2B ADPRH ADPRM ADPRS ADSS2 AFDN-DT AFF1 AFG2A AFG2B AFTPH AGAP2-AS1 AGBL2 AGBL3 AGBL4 AGFG1 AGO1 AGPS AHCY AHCYL1
AIF1L AKAIN1 AKAP1 AKAP17A AKAP7 AKIRIN1 ALAD ALAS1 ALDH1L1 ALDH3A2 ALDH7A1 ALG1 ALG10 ALG13 ALG5 ALKBH2 ALKBH4 ALOXE3 ALPL ALX4 AMACR AMER1 AMFR AMN1 AMOT
AMOTL1 AMT ANAPC16 ANGPTL2 ANK2 ANK3 ANKIB1 ANKK1 ANKRD20A11P ANKRD31 ANKRD37 ANKRD39 ANKRD44 ANKRD46 ANKRD52 ANKRD63 ANKS6 ANO3 ANO5 ANTXR1 ANXA2P2 ANXA2R ANXA3 ANXA5 AOPEP
AP1M1 AP1M2 AP1S2 AP2A2 AP3B2 AP4B1 AP4E1 AP5S1 APBA3 APC API5 APMAP APOBEC3C APOO AQP3 AQR AR ARF4 ARF6 ARG2 ARHGAP18 ARHGAP22 ARHGAP42 ARHGEF16 ARHGEF18
ARHGEF26-AS1 ARHGEF39 ARL2 ARL2-SNX15 ARL6IP4 ARL8B ARMC3 ARPC3 ARPC4 ARPIN ARPIN-AP3S2 ARPP19 ARSA ARSJ ARV1 AS3MT ASAH2B ASB8 ASCC2 ASF1A ASL ASTN1 ATAD2B ATE1 ATF7IP
ATG10 ATG16L1 ATG16L2 ATG7 ATIC ATMIN ATN1 ATP10D ATP12A ATP1A1 ATP1A1-AS1 ATP2B4 ATP5F1E ATP5MC1 ATP5ME ATP5MJ ATP5PO ATP6V0A4 ATP6V0D1 ATP6V0E2 ATP6V1C1 ATP6V1D ATP6V1G1 ATP6V1G2 ATP7A
ATP8B5P ATP9B ATR ATXN7L1 AUTS2 AXIN1 AXL AZI2 B2M B3GLCT B4GALNT1 B4GALT5 B4GALT6 BAALC-AS2 BACE1 BACH2 BAHD1 BAK1 BARX2 BASP1 BATF2 BAZ1B BAZ2A BBS10 BBS12
BBS4 BBS5 BCAR3 BCAS4 BCOR BCR BCRP2 BDH2 BECN1 BEND3 BET1 BEX3 BICRA BIRC2 BIRC3 BMP2K BMPR2 BMS1P4 BNIP1 BOK BOLA3 BOLA3-DT BOLL BORCS5 BPIFB1
BRF2 BTBD1 BTBD18 BTBD3 BTC BTD BTF3 BUB1 BUB1B BYSL C11orf52 C11orf65 C15orf40 C18ORF21 C18orf32 C1GALT1 C1orf115 C1orf21 C1orf210 C1orf220 C1orf52 C1orf53 C1orf56 C1QBP C1QL2
C1QL4 C1R C1RL C1S C21orf91 C2CD4B C2orf42 C3orf62 C3orf80 C6orf147 C6orf52 C6orf89 C7orf25 C7orf57 C9 C9orf43 C9orf85 CA12 CA2 CA8 CAB39 CABCOCO1 CACNA2D2 CACNB4 CACNG7
CAD CADPS CALB1 CALB2 CALCRL CALHM2 CALHM5 CALM1 CALM2 CAMK1D CAMK2D CAMLG CAPN1 CAPN5 CARINH CARM1 CARTPT CASK CASP3 CASP7 CASTOR3P CASZ1 CATIP CATSPER4 CATSPERD
CATSPERT CAV1 CAVIN1 CBLC CBLN2 CC2D1A CC2D1B CCBE1 CCDC102B CCDC110 CCDC121 CCDC126 CCDC142 CCDC144NL CCDC148 CCDC149 CCDC150 CCDC169 CCDC169-SOHLH2 CCDC171 CCDC172 CCDC175 CCDC181 CCDC34 CCDC59
CCDC6 CCDC63 CCDC7 CCDC71L CCDC83 CCDC88A CCND1 CCND2 CCNH CCNP CCR1 CCSAP CCZ1 CD24 CD274 CD300A CD302 CD47 CD55 CD80 CD82 CD99L2 CD99P1 CDAN1 CDC16
CDC25B CDC37L1 CDC42SE1 CDC73 CDCA7 CDH1 CDH10 CDH18 CDH2 CDIN1 CDIP1 CDK17 CDK20 CDK5RAP1 CDKN1C CDKN3 CDS2 CEBPA CEBPB CELF1 CELF5 CEP126 CEP135 CEP19 CEP78
CERT1 CES3 CFAP126 CFAP251 CFAP58 CFAP69 CFAP90 CFL1P1 CGB1 CHCHD7 CHD2 CHD8 CHD9 CHLSN CHMP6 CHRNA7 CHTOP CIB2 CIBAR1 CIBAR1-DT CIDEA CILK1 CILP2 CIMIP1 CIMIP5
CISD1 CISD3 CITED2 CITED4 CKAP2 CLDN1 CLDN23 CLDN4 CLDN6 CLEC3A CLGN CLIC4 CLK4 CLNS1A CLPSL2 CLTB CLU CLUHP3 CLUL1 CLXN CLYBL CMC1 CNIH1 CNKSR1 CNNM3
CNNM4 CNOT2 CNPY1 CNTN5 CNTNAP2 CNTNAP4 CNTNAP5 COA5 COBLL1 COG2 COG7 COIL COL14A1 COL19A1 COL22A1 COL23A1 COL25A1 COL26A1 COL4A1 COL6A2 COL6A4P1 COL8A1 COLCA1 COMMD10 COMMD2
COMMD3 COMMD3-BMI1 COMTD1 COPS7B COQ10A CORO1B CORO1C COX16 COX17 COX4I1 COX8A COXFA4L3 CPEB3 CPED1 CPNE4 CPOX CPSF1 CRACDL CRACR2A CRBN CRCP CREB3L4 CREBBP CREBL2 CREG2
CREM CRIP3 CRISPLD1 CRLF3 CRYBB2P1 CRYGN CSDE1 CSF1 CSRNP2 CSRNP3 CSTF2 CT45A1 CT45A6 CTAGE1 CTAGE7P CTDP1 CTH CTNNA2 CTNNBL1 CTPS1 CTR9 CTSH CTSL CTTNBP2 CUEDC2
CUL3 CUL5 CUZD1 CWC15 CWH43 CXCL3 CXCL5 CXCR4 CXorf58 CXXC4 CYB561D1 CYB5B CYB5R4 CYBRD1 CYP4V2 CYP51A1 CYRIB DAB2 DANCR DAPK1 DAPK2 DAPK3 DARS1 DBF4 DCAF10
DCAF17 DCC DCK DCLK2 DCLRE1B DCTN1 DDAH2 DDIT4L DDOST DDX18 DDX20 DDX24 DDX47 DDX6 DEF6 DENND1A DENND1B DENND4B DENND6B DENR DEPP1 DESI2 DET1 DGAT1 DGAT2
DGKH DHRS11 DHRS13 DHRS7 DHX34 DHX57 DHX9 DIAPH2 DIAPH3 DIP2B DIRAS2 DIRC3 DISP1 DKK2 DKKL1 DLEU7 DLGAP1 DLX3 DLX5 DMAC2 DMAP1 DMXL2 DNA2 DNAAF11 DNAAF2
DNAAF9 DNAH10 DNAH12 DNAH14 DNAH3 DNAJC11 DNAJC18 DNASE1L2 DNHD1 DNLZ DNM1 DNM1L DNMBP DNMT3A DNPH1 DOC2GP DOCK3 DOCK8 DOK5 DOP1A DPEP3 DPH6 DPP6 DPP8 DPY19L1
DPY19L4 DPY30 DPYSL3 DRAP1 DRC1 DRC8 DRG2 DSCAM DSTYK DTD2 DTWD1 DTWD2 DUS2 DUS4L DUSP11 DUSP18 DUSP5 DYM DYNC1I1 DYNC2I1 DYNLL1 DYNLRB2 DYNLT2B DYNLT5 DYRK1B
EAF1 EARS2 ECE2 ECH1 ECHDC2 ECI1 EDAR EDC4 EDN1 EEF1A1 EEF1AKMT1 EEF1AKMT2 EEF2K EEFSEC EFCAB13 EFHD1 EFNA4 EFNB1 EFR3A EGFR EHD1 EHD2 EHD3 EI24 EID2
EID2B EIF2AK1 EIF2AK2 EIF2B4 EIF3G EIF3M EIF4A3 EIF4E2 EIF4EBP3 EIPR1 ELAPOR2 ELAVL4 ELF3 ELOVL6 ELOVL7 ELP2 ELP6 EMC8 EME2 EMG1 EML1 EML3 EMP2 ENDOD1 ENDOG
ENO4 ENTPD3 EOGT EP300 EP400 EPB41L2 EPDR1 EPHA1 EPN3 EPRS1 EPS8L1 ERAP1 ERBIN ERCC3 ERCC6 ERCC6L ERCC6L2 ERCC6L2-AS1 ERI1 ERICH6 ERICH6B ERLIN2 ERMN ERMP1 ERN1
ERP29 ERP44 ESPL1 ESR1 ESR2 ESRRG ESYT2 ETFA ETS2 ETV5 EVC EXD1 EXD3 EXOG EXOSC4 EXOSC9 EXT2 EXTL1 EXTL3 F2R F2RL1 F5 FAAP24 FABP5P3 FADS1
FAF1 FAM124A FAM131C FAM161B FAM162A FAM167A FAM171A2 FAM204A FAM220A FAM221A FAM222A FAM225A FAM225B FAM227B FAM229B FAM241B FAM3C FAM43A FAM47E-STBD1 FAM50B FAM66B FAM66C FAM86C2P FAM86EP FAM8A1
FAN1 FASN FASTKD5 FBF1 FBXL7 FBXO22 FBXO28 FBXO32 FBXO34 FBXO4 FBXO40 FBXO42 FBXO43 FBXO46 FBXO47 FBXO6 FBXO7 FBXW2 FCHSD2 FCSK FGD6 FGF12 FGF14-IT1 FGF2 FGF7
FGF9 FGFBP2 FGFBP3 FGFR1 FGGY FHIP1A FHIP2A FHIT FIBP FIP1L1 FITM2 FIZ1 FKBP1B FLJ25363 FLJ36000 FLJ40852 FLJ43390 FLJ45983 FLNB FLRT2 FLRT3 FLT3LG FMNL2 FNDC1 FNDC3B
FNIP2 FNTA FNTB FOSL2 FOXA3 FOXK1 FOXN3 FPGT FPGT-TNNI3K FRA10AC1 FRG1 FRMPD1 FRS3 FRY FSCN1 FSD1L FSTL1 FSTL4 FTCDNL1 FTX FUCA1 FUT2 FXR1 FXR2 FXYD7
FYN FYRD1 FYTTD1 FZD1 FZD4 G6PC3 GADD45G GADD45GIP1 GADL1 GAL3ST4 GALK2 GALNT11 GALNT17 GALNT18 GALNT4 GALNT7 GATA6 GATAD1 GATB GATC GCAT GCNT2 GDAP1L1 GDE1 GDF15
GDPD1 GDPD2 GEM GEMIN4 GFI1 GFM1 GFM2 GFRA1 GGACT GIN1 GJC3 GLB1L GLB1L3 GLCCI1 GLCE GLE1 GLIPR1L2 GLIS3 GLOD4 GLRA1 GLTP GLUD2 GMDS GMPS GNAI1
GNAI3 GNAL GNAO1-AS1 GNAS GNPDA2 GNPTAB GOLGA5 GOLPH3 GORAB GOSR1 GOT2 GP2 GPAM GPATCH11 GPC5 GPCPD1 GPHA2 GPM6A GPR150 GPR156 GPR160 GPR176 GPR3 GPR37L1 GPR39
GPR63 GPRC5B GPRIN1 GPSM2 GPX7 GRAMD1C GREB1L GRIA1 GRIK2 GRIK4 GRK2 GRK4 GRM1 GRM3 GRM5 GRPR GSS GSTA1 GSTA2 GSTM1 GSTP1 GTF2F2 GTF3C6 GTPBP10 GTPBP8
GTSE1 GTSE1-DT GUCY1A1 GUCY1B1 GUCY1B2 GUCY2EP GUSB GUSBP1 GUSBP4 GXYLT1 GYG1 GYG2 GYG2P1 GYS1 H4C4 HAAO HACD4 HACL2 HAPLN4 HAUS3 HAUS5 HAUS7 HBQ1 HCG11 HDDC3
HDGFL1 HEBP2 HECTD2 HECTD3 HELQ HEMK2 HERC1 HES1 HEXA-AS1 HEXIM2 HEY2 HIBADH HIBCH HIC1 HIF1A HIGD2A HIGD2B HINT1 HINT3 HIPK1 HIVEP2 HJURP HLCS HLTF HMGCLL1
HMOX1 HMSD HNRNPA1L2 HNRNPU HNRNPUL1 HOOK2 HOXD10 HPCAL1 HPDL HPF1 HROB HS1BP3 HS3ST1 HS3ST2 HS3ST3B1 HS3ST4 HSBP1 HSBP1L1 HSD17B6 HSDL1 HSDL2 HSPA2 HSPA4L HSPA7 HSPE1
HSPE1-MOB4 HTATSF1 HTR1E HTR3A HTR7 HUS1 HYCC1 HYKK HYMAI IARS1 IBA57 ICE2 IDNK IER2 IFI27L1 IFI35 IFNGR1 IFT38 IFT46 IFT56 IFT70A IFT70B IGBP1 IGF1 IGFBPL1
IGHMBP2 IGSF1 IKZF3 IKZF4 IL10RA IL11RA IL12A IL12RB2 IL6R INA INIP INO80C INO80D INPP4B INSYN2B INTS1 INTS14 IPO13 IPO4 IQCB1 IQGAP2 IRAG1-AS1 IRAK2 IRAK3 IRAK4
IRF1 IRF4 IRF9 IRX3 ISCA1 ISG20 ISL1 ISM1 ITGA1 ITGA10 ITGA6 ITGAV ITGB3 ITPK1 ITPR1 ITPRID2 ITSN1 ITSN2 JADE1 JADE2 JAGN1 JAK2 JAKMIP2 JMY JPT2
JPX JUN KAT5 KAT6B KATNBL1 KBTBD4 KBTBD7 KCNA4 KCNH1 KCNIP4 KCNJ11 KCNJ2-AS1 KCNK5 KCNMB4 KCNN2 KCNS1 KCNT1 KCTD12 KCTD18 KCTD19 KCTD3 KDELR1 KDF1 KDM3B KDM4C
KDM4D KDM5B KHDC1 KHDC4 KHDRBS2 KHNYN KIAA0232 KIAA0513 KIAA0825 KIAA1143 KIAA1328 KIAA1586 KIF15 KIF16B KIF18B KIF22 KIF2C KIF5A KIFAP3 KIRREL2 KITLG KIZ KLF10 KLF3 KLHDC7A
KLHDC9 KLHL11 KLHL20 KLHL25 KLHL27 KLHL3 KLHL4 KLHL7 KLRG2 KRI1 KRT17 KRTCAP2 KRTCAP3 KY L1TD1 L3MBTL2 LAMA2 LAMC2 LAMC3 LAMP1 LAMTOR1 LATS2 LCA5 LCAT LDAF1
LDAH LGR5 LHCGR LHFPL5 LIMA1 LIMK2 LINC00111 LINC00240 LINC00265 LINC00466 LINC00612 LINC01235 LINC01588 LINC01816 LINC02389 LINC02913 LIPA LITAF LIX1 LLPH LMCD1 LMO1 LMTK2 LNX1 LOC100125556
LOC100128071 LOC100128164 LOC100129662 LOC100129716 LOC100129726 LOC100130691 LOC100130890 LOC100131067 LOC100131564 LOC100132215 LOC100132273 LOC100132724 LOC100133957 LOC100190940 LOC100268168 LOC100270804 LOC100287042 LOC100288069 LOC100288181 LOC100288428 LOC100288842 LOC100288974 LOC100289511 LOC100293516 LOC100302401
LOC100302640 LOC100335030 LOC100505478 LOC100505483 LOC100505549 LOC100505676 LOC100505795 LOC100505826 LOC100505894 LOC100506385 LOC100506474 LOC100506714 LOC100506746 LOC100506866 LOC100507043 LOC100507064 LOC100507217 LOC100507266 LOC100507373 LOC100507466 LOC100507495 LOC100507501 LOC100507557 LOC100507588 LOC100630918
LOC145783 LOC148413 LOC152217 LOC153469 LOC221442 LOC283033 LOC283194 LOC283392 LOC283481 LOC284294 LOC284648 LOC285626 LOC286002 LOC286190 LOC339535 LOC339803 LOC344595 LOC344967 LOC375196 LOC388796 LOC388906 LOC389247 LOC389634 LOC389705 LOC400236
LOC400940 LOC401397 LOC401588 LOC439949 LOC439990 LOC440117 LOC440335 LOC440356 LOC641467 LOC643542 LOC643650 LOC644838 LOC645431 LOC645513 LOC646278 LOC646762 LOC646862 LOC646903 LOC648691 LOC727710 LOC728084 LOC728724 LOC728752 LOC729178 LOC729966
LOC730668 LOC84931 LOC92249 LOH12CR2 LONP2 LPGAT1 LPIN3 LPP LRATD2 LRCH3 LRRC15 LRRC27 LRRC36 LRRC40 LRRC4C LRRC59 LRRC71 LRRC75A LRRC8C LRRIQ3 LRRN4 LRRTM3 LRRTM4 LRTM2 LRTOMT
LRWD1 LSM11 LSM4 LTBR LTN1 LTV1 LUC7L2 LXN LYAR LYPD6B MACIR MAGEB6 MAGEF1 MAK MALL MALT1 MAML2 MAML3 MAN1A1 MAN1A2 MAN2B2 MANBA MANEA MANSC1 MAP2
MAP2K3 MAP2K4 MAP2K5 MAP3K1 MAP3K10 MAP3K20 MAP3K6 MAP4K3 MAP4K5 MAPK14 MAPK1IP1L MAPK8IP1 MAPKBP1 MAPT MARCHF10 MARCHF3 MARCHF5 MARCHF7 MARK1 MARS2 MARVELD2 MARVELD3 MAST1 MAT2A MAT2B
MB MBD2 MBLAC2 MBTPS2 MCF2L-AS1 MCIDAS MCM6 MCM8 MCOLN1 MDH1 MDH2 MDP1 ME1 MEA1 MED12 MED12L MED15 MED17 MED20 MED23 MED4 MEF2A MEF2B MEGF8 MELTF
MELTF-AS1 MEST METAP1D METAP2 METTL1 METTL15 METTL2A METTL2B METTL5 METTL6 MFGE8 MFHAS1 MFSD2B MFSD6L MGAT4C MGC12916 MICAL3 MICALL1 MID1IP1 MIEN1 MIF4GD MIPEP MIR100HG MIR1247 MIR1322
MIR1323 MIR138-1 MIR143 MIR148A MIR152 MIR1539 MIR155HG MIR193A MIR193B MIR197 MIR2110 MIR22 MIR2277 MIR301B MIR3188 MIR31HG MIR3939 MIR4449 MIR4453HG MIR449C MIR4515 MIR4519 MIR4651 MIR4697 MIR4754
MIR592 MIS18A MIS18BP1 MISO1 MLLT11 MMAA MMP17 MMP19 MNAT1 MND1 MOB1B MOB3A MOB3B MOGAT1 MOGS MORC1 MORC3 MORC4 MORF4L2 MORN2 MOXD1 MPI MPPED2 MRC2 MREG
MRGPRF MRM3 MRPL13 MRPL16 MRPL17 MRPL21 MRPL23 MRPL28 MRPL3 MRPL34 MRPL36 MRPL38 MRPL39 MRPL40 MRPL44 MRPL58 MRPS16 MRPS18A MRPS2 MRPS26 MRPS31 MRPS33 MS4A15 MT1DP MT2A
MTBP MTDH MTERF1 MTERF4 MTHFD2L MTIF3 MTMR14 MTMR6 MTMR8 MTMR9LP MTNR1A MTRES1 MUS81 MUTYH MX1 MXD1 MXI1 MYADM MYC MYCBP MYCNOS MYEF2 MYH10 MYH7B MYLIP
MYO15B MYO18A MYO19 MYO1B MYO1D MYO1E MYO3A MYO5A MYOF MZT2A N4BP2 N4BP2L2 NAA16 NAA20 NAAA NABP1 NABP2 NADK2 NAE1 NAF1 NAGA NALF1 NANP NAP1L1 NAPA
NAPB NBPF1 NBPF10 NCAM1 NCBP2 NCBP3 NCEH1 NCKAP1 NCKIPSD NCOA3 NCOA4 NCOA5 NCOR1 NDOR1 NDST2 NDST3 NDST4 NDUFA7 NDUFAB1 NDUFAF4 NDUFAF6 NDUFB10 NDUFB3 NDUFB7 NDUFB9
NDUFS3 NDUFV1 NECTIN3 NEDD4 NEFL NEK4 NEK5 NEMP2 NEURL2 NEURL3 NEUROD1 NEUROD4 NFASC NFATC2 NFE2 NFE2L2 NFKBIA NFKBIL1 NFS1 NHLRC1 NHLRC4 NINL NIPA1 NIPAL2 NIPSNAP2
NLE1 NLGN3 NLRX1 NME1 NME1-NME2 NME6 NMNAT1 NMT2 NMUR1 NOB1 NOC3L NOD1 NOL11 NOL7 NOL8 NOL9 NOM1 NOP10 NOP14-AS1 NOS1AP NOTUM NOXA1 NPHP1 NPL NPM2
NPY1R NPY2R NPY4R NR1D1 NR2F1-AS1 NR4A3 NRCAM NRF1 NRG2 NRIP2 NRN1L NRP2 NSG2 NSL1 NSMCE2 NSMCE3 NSMCE4A NSUN7 NT5C2 NT5DC1 NTNG1 NUDCD3 NUDT17 NUP107 NUP50
NXN NXPH3 OCIAD1 OCIAD2 ODAD3 OGDHL OGFRL1 OLFML3 OMA1 ONECUT1 OPA1 OPRM1 OR2L13 OR51E2 OR51S1 ORC4 OSBPL10 OSBPL8 OSR1 OTUD3 OTUD6B OTUD7B OXR1 OXTR P2RY1
P2RY2 P4HA1 PABIR1 PAFAH2 PAGR1 PAH PAIP1 PAIP2 PAK1 PAK6 PALM3 PALS2 PAN3-AS1 PANK2 PAQR6 PARD6B PARL PARM1 PARP14 PARP3 PARVA PAWR PAX2 PAX3 PBLD
PBX4 PCCA PCDH15 PCDH18 PCDH8 PCDHA12 PCDHA2 PCDHA4 PCDHA8 PCDHAC1 PCDHB10 PCDHB12 PCDHB13 PCDHB18P PCDHB2 PCDHB5 PCDHB7 PCDHB8 PCDHGA11 PCDHGA12 PCDHGA2 PCDHGB2 PCDHGB7 PCDHGC3 PCGEM1
PCNA PCNP PCNX1 PCOLCE2 PCP4 PCSK2 PCSK5 PCSK6 PCYT1A PDCD6 PDCD6IP PDCL2 PDE4A PDGFD PDGFRB PDHA2 PDK3 PDLIM5 PDS5A PDS5B PDSS2 PDZD9 PELI1 PEPD PERP
PEX13 PEX26 PEX3 PFDN4 PFKFB2 PGAP4 PGBD1 PGBD2 PGLYRP4 PHB2 PHKB PHKG1 PI4KA PIAS3 PIGC PIGF PIGG PIGH PIGK PIGM PIGT PIGW PIK3IP1 PINK1 PIP4P2
PIP5K1B PIP5K1C PIPOX PKIG PKN2 PKN3 PKNOX2 PLA2G3 PLAAT5 PLAGL2 PLD1 PLEKHA8 PLEKHF2 PLEKHG1 PLEKHJ1 PLEKHM3 PLK2 PLPP3 PLPP6 PLPP7 PLPPR1 PLS1 PLSCR3 PLXNB3 PMAIP1
PMPCB PMS2P5 PNMA8B PNP PNRC1 POFUT1 POFUT3 POGLUT1 POLB POLE2 POLE3 POLR1E POLR1F POLR2C POLR2D POLR2H POLR2J4 POLR2M POLR3B POMGNT2 POMK POMP POR POU2AF3 POU3F2
POU4F1 POU5F2 PPA2 PPARD PPFIA2 PPID PPIF PPIH PPM1E PPM1F PPP1CA PPP1CB PPP1R14A PPP1R3A PPP1R3C PPP1R8 PPP1R9A PPP2CB PPP2R2A PPP6C PPWD1 PRAME PRCP PRDM1 PRDM5
PRDX5 PRICKLE2 PRIM2 PRIMPOL PRKAB2 PRKCE PRKCG PRKCQ PRKN PRMT7 PRMT8 PRORSD1P PRPF18 PRPF38B PRPF40B PRPF6 PRR15 PRR16 PRRC2C PRSS21 PRSS30P PRSS35 PRSS41 PRSS50 PRSS8
PSAPL1 PSD3 PSMA5 PSMA8 PSMC3IP PSMD6 PSMD8 PSMD9 PSMG2 PTBP2 PTBP3 PTDSS2 PTGER1 PTGES3 PTGFR PTGS2 PTP4A2 PTPN13 PTPN18 PTPN6 PTPN9 PTPRE PTPRG PTPRK PTPRU
PTPRZ1 PUM1 PXDNL PXK PXN PXYLP1 PYCARD PYDC1 PYGO2 PYROXD1 PYROXD2 QDPR QPRT QRFP QTMAN R3HCC1 RAB11FIP2 RAB12 RAB14 RAB19 RAB1A RAB2B RAB30 RAB31 RAB39A
RAB3D RAB3GAP2 RAB3IP RAB5IF RABGGTA RABGGTB RABL3 RAD1 RAD21L1 RAD23A RAD50 RAD51D RADIL RADX RAF1 RAI1 RAI14 RAMAC RAP2C RARA RARS1 RASEF RASGEF1C RASGRF1 RASL10B
RASSF2 RAVER2 RBBP5 RBBP8NL RBM17 RBM19 RBM24 RBM45 RBM7 RBMS1 RCAN2 RDX REDIC1 REEP5 RELT REPIN1 REPS1 RERG RESF1 RET RETREG2 REV3L REX1BD RFC2 RFC3
RFC5 RFESD RFT1 RFX5 RFXANK RFXAP RGMB RGPD5 RGPD8 RGS2 RGS9 RHBDD2 RHCG RHOC RHOF RHOT2 RIF1 RIGI RIMS1 RINT1 RIOK1 RIOX1 RIPK2 RIPOR2 RIT1
RLIM RMDN1 RNASEH2B RNASEL RND3 RNF123 RNF130 RNF141 RNF144A RNF144B RNF150 RNF175 RNF180 RNF2 RNF216 RNF216P1 RNF217-AS1 RNF224 RNF24 RNF43 RNF6 RNF7 RNGTT RNLS RNU4ATAC
ROM1 ROMO1 ROR1 ROR2 RP9P RPGR RPGRIP1L RPIA RPL10A RPL10L RPL13 RPL26L1 RPL27A RPL30 RPL36 RPL39L RPP14 RPP40 RPRM RPS10 RPS10-NUDT3 RPS15 RPS20 RPS27L RPS4X
RPS6KA6 RPS6KB1 RPS6KC1 RPSA RRP1 RRS1 RSAD1 RSBN1L RSF1 RSPH3 RSPO2 RTCA RTL8B RTN4R RUFY2 RUFY4 RUNX2 RUSF1 RWDD3 RWDD4 RYR3 S100A13 S100A16 SAAL1 SAE1
SAMHD1 SAP18 SAP30 SAR1B SASS6 SAXO5 SBK2 SCAF11 SCAF8 SCAI SCAMP1 SCAND3 SCAP SCARA5 SCARNA2 SCN2A SCN3A SCN4B SCO1 SCRN2 SDC1 SDHAF4 SDHAP3 SEC13 SEC14L1
SEC14L5 SEC62 SECISBP2L SELENOT SEMA3A SEMA3G SEMA6A SEMA6D SEPTIN11 SERGEF SERP2 SERPINB1 SERPINB9 SERPINE2 SERPINI1 SEZ6 SF3A3 SFR1 SFRP4 SFT2D2 SGCE SGCZ SGO2 SGPL1 SGSM3
SH3BGRL3 SH3GL1 SH3GL2 SH3GLB1 SH3KBP1 SH3PXD2A SH3RF1 SHC4 SHTN1 SIKE1 SIL1 SILC1 SIRT1 SIRT4 SIX1 SIX5 SKA1 SKP2 SLAIN2 SLC10A7 SLC12A2 SLC13A5 SLC14A2 SLC16A14 SLC16A9
SLC17A8 SLC19A2 SLC22A17 SLC25A15 SLC25A16 SLC25A18 SLC25A19 SLC25A22 SLC25A39 SLC25A5-AS1 SLC25A51 SLC25A6 SLC26A8 SLC27A2 SLC29A3 SLC2A1 SLC30A5 SLC30A6 SLC34A2 SLC35B2 SLC35B4 SLC35D3 SLC35F4 SLC35G2 SLC36A1
SLC37A2 SLC37A4 SLC38A2 SLC38A4 SLC38A6 SLC39A11 SLC4A10 SLC4A8 SLC50A1 SLC5A7 SLC60A2 SLC61A1 SLC68A1 SLC6A15 SLC6A6 SLC7A11 SLC7A6OS SLC9A1 SLC9A3-OT1 SLC9A8 SLCO6A1 SLIT3 SLITRK6 SMAD1 SMAD3
SMAD6 SMAGP SMCP SMG7 SMG9 SMIM12 SMIM13 SMIM20 SMIM29 SMIM45 SMIM8 SMPDL3B SMTNL2 SNAP91 SNAPC5 SNAR-G1 SNAR-H SNF8 SNHG11 SNHG12 SNHG15 SNHG20 SNHG6 SNORD110 SNORD1C
SNORD50A SNRNP40 SNRPB SNRPD1 SNRPE SNTB2 SNURF SNX10 SNX13 SNX18 SNX24 SNX7 SOAT1 SOD3 SORD SOS1 SOX11 SOX13 SOX14 SP110 SP3 SPAG6 SPAG7 SPATA20 SPECC1
SPEF1 SPEF2 SPG11 SPIN1 SPIN3 SPINK2 SPMIP4 SPOCD1 SPOCK1 SPOP SPP1 SPPL3 SPSB4 SREK1 SREK1IP1 SRF SRGAP3 SRP68 SRRM3 SRRT SRSF11 SRSF2 SRSF4 SSB SSBP2
SSBP4 ST3GAL1 ST3GAL5 ST6GAL1 ST8SIA3 STAC STARD10 STARD4 STARD7 STAU2 STEAP1 STEAP1B STEAP2 STEAP3 STIM2 STIP1 STK16 STK17A STK26 STK32A STK32B STK35 STK4 STMP1 STPG2
STXBP3 STXBP5L STYK1 SUFU SUGCT SUGT1 SULF2 SUMF2 SUPT3H SUPT4H1 SUSD4 SV2A SVEP1 SVIL SVIP SVOP SYBU SYCE3 SYN1 SYN3 SYNPO2 SYP SYS1 SYS1-DBNDD2 SYT1
SYT10 SYT9 SYTL2 TAB1 TACO1 TACR1 TACSTD2 TADA1 TAF12 TAF1C TAFA2 TAFA4 TAMM41 TASP1 TATDN3 TBC1D13 TBC1D14 TBC1D19 TBC1D32 TBCA TBL1XR1 TBL2 TBL3 TBPL2 TBX1
TCAM1P TCF7L2 TCHP TCIRG1 TCL1A TCN2 TCP11 TCTN1 TCTN3 TDP2 TDRD12 TDRKH TDRP TEDC1 TEKT2 TEKT3 TEN1 TEN1-CDK3 TENT5D TEP1 TESMIN TEX10 TEX11 TEX26 TEX29
TEX30 TEX9 TFAM TFAP2A TFG TFIP11 TGFA TGFBR2 TGM2 THBS1 THEM5 THEM6 THSD1P1 THUMPD1 THUMPD2 THUMPD3 TIAM1 TIGAR TIGD4 TIMCC TIMMDC1 TIMP2 TIPARP TIPRL TJP1
TJP2 TLCD1 TLL2 TLR10 TLR2 TLR6 TM2D3 TM6SF2 TM7SF3 TM9SF1 TMBIM1 TMBIM6 TMC4 TMC5 TMC7 TMCO6 TMED3 TMED4 TMEM106B TMEM106C TMEM11 TMEM116 TMEM120A TMEM125 TMEM126A
TMEM131 TMEM134 TMEM135 TMEM147 TMEM150A TMEM170A TMEM179B TMEM18 TMEM184A TMEM186 TMEM203 TMEM213 TMEM215 TMEM221 TMEM222 TMEM229A TMEM260 TMEM272 TMEM35B TMEM41A TMEM44 TMEM51 TMEM51-AS1 TMEM52 TMEM63C
TMEM72 TMOD4 TMPRSS12 TMSB15B TMSB4X TMT1B TMTC2 TMX1 TNC TNFAIP8 TNFRSF11A TNFRSF21 TNPO1 TNR TNS1 TNS3 TOMM20L TOMM22 TOMM6 TOR2A TOX4 TP53I11 TPCN1 TPD52L1 TPGS2
TPH2 TPK1 TPM1 TPP1 TPPP3 TPST1 TPTE2P1 TRAF6 TRAFD1 TRAM1 TRAM1L1 TRAPPC11 TRAPPC3 TRAPPC5 TREX1 TRIAP1 TRIB1 TRIM24 TRIM37 TRIP4 TRMT10B TRMT10C TRMT5 TRNAU1AP TRO
TRPC2 TRPC3 TRPC4AP TRPC7 TSC22D3 TSC22D4 TSFM TSHZ2 TSLIG3C TSPAN6 TSPEAR TSSK3 TTC12 TTC13 TTC22 TTC33 TTC39A TTC39B TTC4 TTC5 TTC9B TTLL4 TUBB2A TUBE1 TUFM
TXNRD1 TYSND1 U2AF1 UBA2 UBA6 UBA6-DT UBE2DNL UBE2G2 UBE2K UBE2L6 UBE3D UBL7 UBOX5 UBXN7 UCHL1 UCK1 UFL1 UGDH UGGT1 UGGT2 ULK2 ULK3 UNC13B UNC50 UNC5B
UNC5CL UNC80 UPK1B UPK3A UPK3B UQCC2 UQCC5 UQCC6 USB1 USP14 USP15 USP2 USP20 USP30 USP33 USP44 USP46 USP53 USP8 USPL1 UST UTP23 UTP3 UTP6 VCF2
VGLL2 VPS13B VPS25 VPS26A VPS26C VPS35L VPS36 VPS37D VPS4A VPS8 VSIR VSTM2A WASHC5 WDFY1 WDFY2 WDPCP WDR31 WDR36 WDR41 WFDC10A WLS WRNIP1 WT1-AS WWC1 WWC2-AS2
XRCC1 XRCC4 XTBD1 XXYLT1 XYLB YDJC YIPF6 YKT6 YPEL2 YTHDC2 YTHDF2 YWHAE ZBBX ZBED10P ZBED11 ZBTB14 ZBTB33 ZBTB49 ZC3H14 ZC3H7A ZC3H7B ZCCHC4 ZCCHC7 ZCCHC9 ZDHHC1
ZDHHC22 ZDHHC7 ZER1 ZFAND4 ZFP1 ZFP36L1 ZFP42 ZFP69 ZIC2 ZIC3 ZKSCAN7 ZMAT3 ZMAT4 ZMIZ1 ZMPSTE24 ZNF114 ZNF14 ZNF140 ZNF148 ZNF154 ZNF174 ZNF180 ZNF184 ZNF197 ZNF205
ZNF205-AS1 ZNF211 ZNF212 ZNF221 ZNF224 ZNF25 ZNF256 ZNF264 ZNF266 ZNF268 ZNF282 ZNF3 ZNF30 ZNF337 ZNF33B ZNF34 ZNF341 ZNF354A ZNF354B ZNF391 ZNF397 ZNF398 ZNF410 ZNF417 ZNF425
ZNF429 ZNF431 ZNF436-AS1 ZNF45 ZNF451 ZNF462 ZNF483 ZNF486 ZNF500 ZNF502 ZNF510 ZNF521 ZNF526 ZNF527 ZNF552 ZNF554 ZNF561 ZNF564 ZNF565 ZNF568 ZNF577 ZNF582 ZNF586 ZNF593 ZNF594
ZNF600 ZNF607 ZNF611 ZNF613 ZNF614 ZNF620 ZNF622 ZNF627 ZNF638 ZNF649 ZNF652 ZNF670 ZNF670-ZNF695 ZNF671 ZNF674 ZNF697 ZNF701 ZNF707 ZNF746 ZNF747 ZNF764 ZNF767P ZNF772 ZNF781 ZNF783
ZNF785 ZNF786 ZNF816 ZNF816-ZNF321P ZNF821 ZNF826P ZNF83 ZNF833P ZNF841 ZNF843 ZNF860 ZNF876P ZNF879 ZNHIT1 ZNHIT2 ZNHIT6 ZNRF2 ZRSR2 ZSCAN12 ZSCAN16 ZSCAN25 ZSCAN30 ZSCAN9 ZSWIM8 ZWINT
